Neural cells, Root
Arabidopsis thaliana, singleCellBase

Subtypes: Cortex
Papers: Single-Cell RNA Sequencing Resolves Molecular Relationships Among Individual Plant Cells | Spatiotemporal Developmental Trajectories in the Arabidopsis Root Revealed Using High-Throughput Single-Cell RNA Sequencing
Tissue: Root

Markers, PMID 30718350 (13):
PMI1 BOR4 CALS1 TT7 IAMT1 MLP328 AT1G62510 TBL41 FLA13 IREG2 PME61 PMT6 NANA

Markers, PMID 30913408 (6):
- IAMT1 (IAA carboxylmethyltransferase 1)
- AT3G21670 (Major facilitator superfamily protein)
- AED3
- CYP71B34 (cytochrome P450, family 71, subfamily B, polypeptide 34)
- NANA (Eukaryotic aspartyl protease family protein)
- AT1G62510 (Bifunctional inhibitor/lipid-transfer protein/seed storage 2S albumin superfamily protein)
